# positive regulation of interleukin-8 production (GO:0032757)

Organism: Rattus norvegicus
Source: miEAA, GO Annotations indirect mature

microRNAs (13):
rno-miR-29a-3p, rno-miR-199a-5p, rno-miR-124-3p, rno-miR-17-5p, rno-miR-144-3p, rno-miR-542-3p, rno-miR-27a-3p, rno-miR-21-5p, rno-miR-181c-5p, rno-miR-203a-3p, rno-miR-344b-1-3p, rno-miR-141-3p, rno-miR-98-5p
